Set: muscular disease
Species: Homo sapiens
Database: Harmonizome dataset DISEASES Experimental Gene-Disease Association Evidence Scores
Description: A musculoskeletal system disease that affects the muscles. (Human Disease Ontology, DOID_0080000)
Set type: disease
Association: gene-disease associations by integrating evidence from experimental studies
Measurement: genetic association by data aggregation from genome-wide association and other genetic association studies

Genes (22):
- PHACTR1 (phosphatase and actin regulator 1)
- RYR2 (ryanodine receptor 2)
- CELSR2 (cadherin EGF LAG seven-pass G-type receptor 2)
- MRPS6 (mitochondrial ribosomal protein S6)
- MIA3 (MIA SH3 domain ER export factor 3)
- SMARCA4 (SWI/SNF related BAF chromatin remodeling complex subunit ATPase 4)
- CXCL12 (C-X-C motif chemokine ligand 12)
- WDR12 (WD repeat domain 12)
- C12orf42 (chromosome 12 open reading frame 42)
- MTARC1 (mitochondrial amidoxime reducing component 1)
- RCSD1 (RCSD domain containing 1)
- SLC22A3 (solute carrier family 22 member 3)
- CLEC14A (C-type lectin domain containing 14A)
- COL4A2 (collagen type IV alpha 2 chain)
- PPP4R2 (protein phosphatase 4 regulatory subunit 2)
- TENM1 (teneurin transmembrane protein 1)
- BAG3 (BAG cochaperone 3)
- LZTS1 (leucine zipper tumor suppressor 1)
- LTA (lymphotoxin alpha)
- SETBP1 (SET binding protein 1)
- ADAMTS7 (ADAM metallopeptidase with thrombospondin type 1 motif 7)
- ZBTB17 (zinc finger and BTB domain containing 17)
